Pathway: Synthesis of Leukotrienes (LT) and Eoxins (EX)
Species: Rattus norvegicus
Database: Reactome, Enrichment Map gene sets
Identifier: R-RNO-2142691.1
Note: members projected from human orthologs

Genes (20):
- Abcc1 (ATP binding cassette subfamily C member 1)
- Alox15 (arachidonate 15-lipoxygenase)
- Alox5 (arachidonate 5-lipoxygenase)
- Alox5ap (arachidonate 5-lipoxygenase activating protein)
- Cyp4a1 (cytochrome P450, family 4, subfamily a, polypeptide 1)
- Cyp4a2 (cytochrome P450, family 4, subfamily a, polypeptide 2)
- Cyp4a3 (cytochrome P450, family 4, subfamily a, polypeptide 3)
- Cyp4a8 (cytochrome P450, family 4, subfamily a, polypeptide 8)
- Cyp4b1 (cytochrome P450, family 4, subfamily b, polypeptide 1)
- Cyp4f1 (cytochrome P450, family 4, subfamily f, polypeptide 1)
- Cyp4f18 (cytochrome P450, family 4, subfamily f, polypeptide 18)
- Cyp4f4 (cytochrome P450, family 4, subfamily f, polypeptide 4)
- Cyp4f40 (cytochrome P450, family 4, subfamily f, polypeptide 40)
- Dpep1 (dipeptidase 1)
- Dpep2 (dipeptidase 2)
- Ggt1 (gamma-glutamyltransferase 1)
- Ggt5 (gamma-glutamyltransferase 5)
- Lta4h (leukotriene A4 hydrolase)
- Ltc4s (leukotriene C4 synthase)
- Mapkapk2 (MAPK activated protein kinase 2)
